Phenotype: Hamstring contractures
Species: Homo sapiens
Database: Human Phenotype Ontology gene annotations
Identifier: HP:0003089
Parent terms: is a Lower-limb joint contracture

Genes with this phenotype in their diseases (9):
- FHL1 (four and a half LIM domains 1): X-linked myopathy with postural muscle atrophy (OMIM:300696, 9/9)
- ABCD1 (ATP binding cassette subfamily D member 1): X-linked cerebral adrenoleukodystrophy (ORPHA:139396, occasional)
- OPA1 (OPA1 mitochondrial dynamin like GTPase): Behr syndrome (OMIM:210000)
- SELENON (selenoprotein N): Rigid spine syndrome (ORPHA:97244, frequent)
- ANO5 (anoctamin 5): Anoctamin-5-related limb-girdle muscular dystrophy R12 (ORPHA:206549, occasional)
- ACTA1 (actin alpha 1, skeletal muscle): Rigid spine syndrome (ORPHA:97244, frequent)
- LMNA (lamin A/C): congenital muscular dystrophy due to LMNA mutation (OMIM:613205, 1/5)
- DMD (dystrophin): Duchenne muscular dystrophy (OMIM:310200, 1/1)
- CAPN3 (calpain 3): Calpain-3-related limb-girdle muscular dystrophy R1 (ORPHA:267, frequent)
